# abnormal B lymphocyte antigen presentation

Organism: Mus musculus
Source: Mouse Genome Informatics, Mammalian Phenotype annotations of single-gene genotypes

anomaly in the ability of B lymphocyte to process and/or present antigen

Genes whose perturbation gives this phenotype (2):
- Ctss (cathepsin S): Ctss<tm1Eae>/Ctss<tm1Eae> PMID:10072073
- Rfx5 (regulatory factor X, 5 (influences HLA class II expression)): Rfx5<tm1.1Ifo>/Rfx5<tm1.1Ifo> PMID:9491996

Identifier: MP:0002453
Synonyms: B cell antigen presentation abnormalities; lymphocyte antigen presentation dysfunction
Parent terms: is a abnormal antigen presentation; is a abnormal B cell physiology
